Organism: Mus musculus
Source: Alliance of Genome Resources disease annotations
Evidence codes: IEA electronic annotation

Associated genes (1):
- Phgdh (3-phosphoglycerate dehydrogenase): implicated via orthology, IEA based on PHGDH (Hsa)

Disease: Neu-Laxova syndrome 1
A serine deficiency that is characterized by multiple fatal malformations including ichthyosis, microcephaly, central nervous system abnormalities, limb deformities, intrauterine growth restriction, proptosis, anasarca, and micrognathia, and has material basis in autosomal recessive inheritance of mutation in the PHGDH gene on chromosome 1p12, causing issues producing the amino acid serine.
Identifier: DOID:0080076
Parent terms: is a serine deficiency; is a microcephaly; is a ichthyosis; is a Fetal Growth Retardation; is a Congenital Limb Deformities; is a Multiple Abnormalities
